nitric oxide-cGMP-mediated signaling
Sus scrofa, Gene Ontology annotations

An intracellular signaling cassette in which the signal is passed on within the cell by nitric oxide (NO) activating soluble guanylyl cyclase (sGC). Includes synthesis of nitric oxide, guanylyl cyclase activity, and downstream effectors that further transmit the signal within the cell following activation by cGMP.

Identifier: GO:0038060
Synonyms: canonical nitric oxide signaling; classical nitric oxide signaling; nitric oxide-cGMP-mediated signal transduction; nitric oxide-cGMP-mediated signaling pathway; nitric oxide-cGMP-mediated signalling pathway; NO-cGMP signaling pathway
Parent terms: is a intracellular signaling cassette
Aspect: biological process
Evidence codes: IBA biological aspect of ancestor; IEA electronic annotation

Genes annotated directly (5):
- NOS1 (nitric oxide synthase 1): involved in, IBA
- NOS2 (nitric oxide synthase 2): involved in, IBA
- APOE (apolipoprotein E): involved in, IEA
- NOS3 (nitric oxide synthase 3): involved in, IBA
- INS (insulin): involved in, IEA
